# N-acylsphingosine galactosyltransferase activity (GO:0047263)

Organism: Homo sapiens
Source: miEAA, GO Annotations indirect mature

microRNAs (35):
- hsa-miR-3662
- hsa-miR-4477a
- hsa-miR-4497
- hsa-miR-6881-3p
- hsa-miR-4659a-3p
- hsa-miR-192-5p
- hsa-miR-3646
- hsa-miR-3941
- hsa-let-7b-5p
- hsa-miR-3117-3p
- hsa-miR-8485
- hsa-miR-1-3p
- hsa-miR-362-3p
- hsa-miR-155-5p
- hsa-miR-3151-3p
- hsa-miR-6875-3p
- hsa-miR-4454
- hsa-miR-4789-3p
- hsa-miR-329-3p
- hsa-miR-378a-5p
- hsa-miR-4659b-3p
- hsa-miR-215-5p
- hsa-miR-3658
- hsa-miR-1260b
- hsa-miR-16-5p
- hsa-miR-1197
- hsa-miR-7111-3p
- hsa-miR-148b-3p
- hsa-miR-20a-3p
- hsa-miR-6780a-3p
- hsa-miR-603
- hsa-miR-1227-3p
- hsa-miR-324-5p
- hsa-miR-1200
- hsa-miR-126-5p
